Relations of Homo sapiens AMOTL1 in MSigDB transcription factor motif sets, through Pathway Commons

AMOTL1 has its expression controlled by HMGA1; LEF1; MAZ; NF1; NR3C1; PAX2; REL; RELA; STAT6.